protein binding (part 60 of 61)
Homo sapiens, Gene Ontology annotations

Binding to a protein.

Identifier: GO:0005515
Synonyms: protein amino acid binding
Parent terms: is a binding
Child terms with annotated genes: SNARE binding (98); opsonin binding (21); complement binding (25); farnesylated protein binding (1); G-protein alpha-subunit binding (31); fibronectin binding (29); p53 binding (71); opsin binding (5); dystroglycan binding (12); signaling receptor binding (1356); calmodulin binding (123); lamin binding (17); profilin binding (12); beta-catenin binding (105); cytoskeletal protein binding (962); transcription factor binding (592); Wnt-protein binding (31); growth factor binding (128); enzyme binding (2112); protein domain specific binding (603); cytokine binding (142); clathrin binding (47); cyclin binding (32); hemoglobin binding (9); GTP-dependent protein binding (24); beta-2-microglobulin binding (11); kininogen binding (2); heat shock protein binding (133); translation initiation factor binding (33); G-protein beta-subunit binding (24); G-protein gamma-subunit binding (2); haptoglobin binding (2); ubiquitin-like protein binding (112); copper-dependent protein binding (2); GTPase activating protein binding (12); apolipoprotein binding (18); very-low-density lipoprotein particle binding (5); inhibin binding (4); nodal binding (6); co-receptor binding (13); histone binding (172); identical protein binding (2226); X11-like protein binding (1); ATP-dependent protein binding (7); SMC family protein binding (1); laminin binding (25); proteoglycan binding (40); angiostatin binding (4); phosphatidylinositol 3-kinase binding (27); insulin binding (5); insulin receptor substrate binding (13); transmembrane transporter binding (148); S100 protein binding (14); alpha-catenin binding (11); gamma-catenin binding (12); dynein light chain binding (9); dynein heavy chain binding (14); dynein intermediate chain binding (37); TRAIL binding (5); SMAD binding (79)
Aspect: molecular function
Further genes annotated only to more specific terms: 1014
Evidence codes: IDA direct assay; IMP mutant phenotype; IPI physical interaction; ISS sequence or structural similarity; TAS traceable author statement

Genes annotated directly, continued:
- SFTPA2: enables, IPI with NCS1 PMID:32296183; IPI with UBQLN2 PMID:32296183
- KRT7: enables, IPI with EIF3A PMID:11169732; IPI with GPER1 PMID:21149639; IPI with HMGB1 PMID:29721183; IPI with HMGB1 PMID:31694235; 1 more
- THOC5: enables, IPI with THOC7 PMID:19059247; IPI with THOC1 PMID:19059247; IPI with TAP1 PMID:19165146; IPI with ALYREF PMID:19165146; 10 more
- NUP93: enables, IPI with IPO7 PMID:26878725; IPI with SMAD4 PMID:26878725; IPI with SMAD1 PMID:26878725; IPI with NUP205 PMID:26878725; 5 more
- CEP170P1: enables, IPI with AIMP2 PMID:16189514; IPI with CENPO PMID:16189514; IPI with CENPO PMID:19447967; IPI with KIFC3 PMID:20360068; 18 more
- INSRR: enables, IPI with HSP90AB1 PMID:22939624; IPI with UniProtKB:Q6FHY5 PMID:32296183; IPI with INSR PMID:33961781; IPI with HSP90AB1 PMID:33961781; 2 more
- RORA: enables, IPI with NR0B1 PMID:16713569; IPI with FOXP3 PMID:18354202; IPI with HIF1A PMID:18658046; IPI with UniProtKB:P97784 PMID:22170608; 2 more
- STARD13: enables, IPI with TAX1BP1 PMID:14697242
- GAR1: enables, IPI with HMBOX1 (part of telomerase activity; part of telomere maintenance via telomerase) PMID:23685356
- MAP4K5 (mitogen-activated protein kinase kinase kinase kinase 5): enables, IPI with NCK1 PMID:17474147; IPI with GRB2 PMID:17474147; IPI with CRK PMID:19380743; IPI with GRB2 PMID:20936779; 9 more
- NEUROG1: enables, IPI with TCF4 PMID:25416956; IPI with TCF12 PMID:32296183; IPI with CRYAA PMID:32814053; IPI with DYNC1H1 PMID:32814053; 3 more
- DIS3L2: enables, IPI with XRN1 PMID:23756462
- GP5: enables, IPI with GP9 PMID:1730602
- ABCA7: enables, IPI with GRID2IP PMID:36115835; IPI with MPDZ PMID:36115835; IPI with DLG4 PMID:36115835; IPI with APBA1 PMID:36115835; 17 more
- ZFP36L2: enables, IPI with CNOT7 PMID:25106868; IPI with CNOT6L PMID:34611029; IPI with YWHAE PMID:35271311; IPI with SFN PMID:36931259; 1 more
- IQSEC1: enables, IPI with GNAQ PMID:27265506; IPI with UniProtKB:A0A0S2Z5Q7 PMID:32814053; IPI with UniProtKB:A0A6Q8PF08 PMID:32814053; IPI with TOR1A PMID:32814053; 19 more
- PAX2: enables, IPI with LMX1B PMID:15785774; IPI with EGLN3 PMID:21575608; IPI with WT1 PMID:9178767
- CDRT15P3: enables, IPI with NFKBIE PMID:28514442; IPI with UniProtKB:A0A6Q8PF08 PMID:32814053; IPI with NFKBIE PMID:33961781
- GIMAP2: enables, IPI with GIMAP7 PMID:23454188; IPI with HTT PMID:32814053
- CEP19: enables, IPI with KXD1 PMID:16189514; IPI with ZBTB14 PMID:25416956; IPI with CEP43 PMID:25416956; IPI with VCP PMID:25416956; 65 more
- S1PR5: enables, IPI with GJA8 PMID:32296183; IPI with SSMEM1 PMID:32296183
- ZBTB49: enables, IPI with CEP70 PMID:25416956; IPI with ZBTB8A PMID:25416956; IPI with GOPC PMID:25416956; IPI with CEP70 PMID:29892012; 14 more
- CEP85L: enables, IPI with PSMD9 PMID:32296183; IPI with TEX11 PMID:32296183; IPI with ZNF417 PMID:32296183
- HCN4: enables, IPI with HCN1 PMID:33961781; IPI with HCN1 PMID:37207277
- C15orf32: enables, IPI with OPTN PMID:32814053
- ZNF765: enables, IPI with REL PMID:25416956; IPI with DZIP3 PMID:25416956; IPI with USHBP1 PMID:25416956; IPI with IPO7 PMID:31403225; 13 more
- NDUFV3: enables, IPI with NDUFV1 (occurs in nucleus) PMID:24344204; IPI with NDUFV1 (occurs in nucleus) PMID:30021884; IPI with NDUFV1 (occurs in nucleus) PMID:33961781
- EFHD1: enables, IPI with ZIC2 PMID:33961781; IPI with ZIC2 PMID:34819669
- FZD5: enables, IPI with BAMBI PMID:18838381; IPI with SCYL2 PMID:19643732; IPI with RNF43 PMID:22895187; IPI with WNT7A, WNT3A PMID:26908622; 3 more
- RPLP0: enables, IPI with STAU1 PMID:15121898; IPI with STAU1 PMID:15303970; IPI with FMR1 PMID:15380484; IPI with APEX1 PMID:19188445; 7 more
- AHNAK: enables, IPI with UniProtKB:P27958-PRO_0000037576 PMID:15607035; IPI with NCKAP1L PMID:16417406; IPI with DYSF PMID:17185750; IPI with UniProtKB:Q9ESD7 PMID:17185750; 24 more
- INHBA: enables, IPI with FSTL3 PMID:12697670; IPI with UniProtKB:P21674 PMID:16482217; IPI with INHA PMID:2575216; IPI with INHBB PMID:2575216; 2 more
- CRX: enables, IPI with M1AP PMID:16189514; IPI with UniProtKB:P03410 PMID:22458338; IPI with PRKAB2 PMID:24722188; IPI with UniProtKB:A1L4F5 PMID:25416956; 110 more
- LRRC25 (leucine rich repeat containing 25): enables, IPI with ACD PMID:21044950; IPI with CLRN2 PMID:32296183; IPI with TSPAN4 PMID:32296183; IPI with VAMP5 PMID:32296183; 34 more
- DIAPH1: enables, IPI with RHOD PMID:18218625; IPI with RHOC PMID:18218625; IPI with RHOA PMID:18218625; IPI with PPM1F PMID:18230650; 4 more
- GSTA2: enables, IPI with GSTA4 PMID:25416956; IPI with GSTA4 PMID:25910212; IPI with GSTA4 PMID:28514442; IPI with GSTA5 PMID:28514442; 5 more
- TCF20: enables, IPI with TOPBP1 PMID:17913746
- DDX19A: enables, IPI with MIF4GD PMID:16189514; IPI with MIF4GD PMID:25416956; IPI with MIF4GD PMID:28514442; IPI with CTIF PMID:28514442; 6 more
- MAP2K1: enables, IPI with TRIB3 PMID:15299019; IPI with TRIB1 (part of regulation of MAPK cascade) PMID:15299019; IPI with CFLAR PMID:17110930; IPI with MAPK1 PMID:17255949; 40 more
- SEC24C: enables, IPI with SEC23A PMID:10075675; IPI with UniProtKB:Q9QVY3 PMID:15899885; IPI with SEC23B PMID:16189514; IPI with DDHD1 PMID:17428803; 11 more
- VSIG1: enables, IPI with UPK1B PMID:32296183; IPI with EMP3 PMID:32296183; IPI with HGFAC PMID:32296183; IPI with NINJ2 PMID:32296183
- PLIN1: enables, IPI with AQP7 PMID:27832861
- TMEM179B: enables, IPI with UniProtKB:A5PKU2 PMID:32296183; IPI with C2CD2L PMID:32296183; IPI with ITM2A PMID:32296183; IPI with CLDN1 PMID:32296183; 44 more
- LHX2: enables, IPI with LDB1 PMID:20211142; IPI with ARHGAP32 PMID:32296183; IPI with UBTFL1 PMID:32296183; IPI with HOXC8 PMID:32296183; 21 more
- EIF3F: enables, IPI with EIF3M PMID:16169070; IPI with UniProtKB:P11223 PMID:18231581; IPI with UniProtKB:P59594 (occurs in cytoplasm) PMID:18231581; IPI with FBXO32 PMID:18354498; 70 more
- FABP1: enables, IPI with FLNA PMID:25416956; IPI with EPHA4 PMID:28514442; IPI with GNPNAT1 PMID:28514442; IPI with EPHA4 PMID:33961781; 1 more
- TJAP1: enables, IPI with DLG1 PMID:15263016; IPI with GOLGA6L9 PMID:32296183; IPI with KRT75 PMID:32296183; IPI with UniProtKB:Q6FHY5 PMID:32296183; 1 more
- CFAP100: enables, IPI with SYCE1 PMID:32296183; IPI with KIF1B PMID:32814053; IPI with NUPR1 PMID:32814053; IPI with DNAJB6 PMID:32814053; 18 more
- MYL12A: enables, IPI with UniProtKB:Q62868 PMID:21457715
- HNRNPAB: enables, IPI with TP63 PMID:12692135; IPI with TP63 PMID:20085233; IPI with UniProtKB:P19712-PRO_0000038050 PMID:24965446; IPI with SF1 PMID:26420826; 2 more
- MPO: enables, IPI with CFP PMID:24355864; IPI with STUB1 PMID:32814053; IPI with CALR PMID:36417879
- CHMP5: enables, IPI with VTA1 PMID:15644320; IPI with CHMP4B PMID:16730941; IPI with VTA1 PMID:16730941; IPI with STAMBP PMID:17711858; 12 more
- UFC1: enables, IPI with UFL1 PMID:20018847; IPI with DDRGK1 PMID:20018847; IPI with KIRREL3 (occurs in cytoplasm) PMID:25902260; IPI with UFM1 PMID:29868776; 10 more
- ATP2C2: enables, IPI with ORAI1 (occurs in plasma membrane) PMID:20887894
- CLK2: enables, IPI with CLK3 PMID:16189514; IPI with UniProtKB:P84586 PMID:19282290; IPI with AKT1 PMID:20682768; IPI with CLK3 PMID:21516116; 77 more
- GAK: enables, IPI with ATP13A2 PMID:22645275; IPI with HSPA8 PMID:24510904; IPI with LRRK2 (occurs in trans-Golgi network) PMID:24510904; IPI with LRRK2 (occurs in trans-Golgi network) PMID:24947832; 4 more
- SLC52A2: enables, IPI with CDC23 PMID:25416956; IPI with FAM209A PMID:32296183
- CWC27 (CWC27 spliceosome associated cyclophilin): enables, IPI with MORF4L1 PMID:32296183
- USH2A: enables, IPI with UniProtKB:Q9ES64-3 PMID:16301216; IPI with USH1C (occurs in nucleus) PMID:16301216; IPI with WHRN PMID:16434480; IPI with PDZD7 PMID:20440071; 2 more
- DOK4: enables, IPI with ERBB2 PMID:16273093; IPI with OPRM1 PMID:23840749; IPI with DOK3 PMID:25814554; IPI with CCM2 PMID:25814554; 4 more
- MFSD6: enables, IPI with UniProtKB:A0A0S2Z4U3 PMID:32296183; IPI with SMIM1 PMID:32296183; IPI with TMPRSS2 PMID:32296183; IPI with GPR42 PMID:32296183; 33 more
- SOX2: enables, IPI with CTNNB1 PMID:18456656; IPI with POU5F1 (occurs in chromatin) PMID:19736317; IPI with USP7 (occurs in nucleus) PMID:23667531; IPI with MBD3 PMID:24048479; 7 more
- FOXD4L3 (forkhead box D4 like 3): enables, IPI with CYSRT1 PMID:32296183; IPI with APOC1 PMID:32296183; IPI with KRTAP12-2 PMID:32296183; IPI with HNRNPK PMID:32296183; 12 more
- ADRA2B: enables, IPI with APLP1 PMID:16531006; IPI with RAB26 PMID:23105096; IPI with PPP1R9B PMID:24114805; IPI with GGA3 PMID:26811329; 4 more
- ZMYND8: enables, IPI with FHOD1 PMID:15095401; IPI with BCL6 PMID:16147992; IPI with GATAD2A PMID:27732854; IPI with DBN1 PMID:28966017; 7 more
- CATSPER4: enables, IPI with UniProtKB:Q8NHW4 PMID:32296183
- MALSU1 (mitochondrial assembly of ribosomal large subunit 1): enables, IPI with DCTD PMID:25416956; IPI with MIEF1 PMID:28892042; IPI with MYBPHL PMID:32296183; IPI with DCTD PMID:32296183; 9 more
- NPAS4: enables, IPI with ARNT2 PMID:24465693
- TTC12 (tetratricopeptide repeat domain 12): enables, IPI with MIPOL1 PMID:25416956; IPI with HPCAL4 PMID:25416956; IPI with MIPOL1 PMID:26871637; IPI with AIRIM PMID:32296183; 1 more
- TRPV4: enables, IPI with TRPV4 (occurs in plasma membrane) PMID:16293632; IPI with UniProtKB:P47863 PMID:21262839; IPI with UniProtKB:P47863-1 PMID:21262839; IPI with DDX3X PMID:29899501
- WDR5: enables, IPI with HCFC1 PMID:12670868; IPI with MEN1 PMID:15960975; IPI with KMT2D (occurs in nucleus) PMID:15960975; IPI with HCFC1 PMID:15960975; 155 more
- CCNF: enables, IPI with CCP110 PMID:20596027; IPI with SKP1 PMID:20596027; IPI with CUL1 PMID:20596027; IPI with CCP110 PMID:22441691; 12 more
- PRDM11: enables, IPI with FHL2 PMID:32296183
- PLSCR4: enables, IPI with TRIP13 PMID:16189514; IPI with PDCD6 PMID:18256029; IPI with MTUS2 PMID:21516116; IPI with KPNA2 PMID:21690087; 57 more
- NRXN1: enables, IPI with UniProtKB:Q99K10-1 PMID:18084303; IPI with CBLN1 PMID:27418511; IPI with LRRTM2 PMID:30262834; IPI with SDCBP2 PMID:11152476; 23 more
- KRTAP5-8 (keratin associated protein 5-8): enables, IPI with WNT11 PMID:32296183; IPI with HHEX PMID:32296183; IPI with CRCT1 PMID:32296183
- POLN: enables, IPI with RAD51 PMID:19995904; IPI with FANCD2 PMID:19995904; IPI with FANCI PMID:19995904
- ASCL3: enables, IPI with VPS37C PMID:32296183; IPI with TCF4 PMID:32296183; IPI with TCF3 PMID:32296183; IPI with ID1 PMID:32296183; 2 more
- GOLT1A: enables, IPI with MGLL PMID:32296183; IPI with TIMM23 PMID:32296183; IPI with NDUFA3 PMID:32296183; IPI with ABHD16A PMID:32296183; 42 more
- NQO1: enables, IPI with TP53 PMID:15687255; IPI with ING1 PMID:18388957; IPI with PDLIM4 PMID:21636573; IPI with GALT PMID:32296183
- CAP2: enables, IPI with ACTG1 PMID:25416956; IPI with ACTB PMID:25416956; IPI with CFL2 PMID:25416956; IPI with ACTB PMID:25910212; 9 more
- OR8G1 (olfactory receptor family 8 subfamily G member 1): enables, IPI with GRID2IP PMID:36115835; IPI with MPDZ PMID:36115835; IPI with TJP1 PMID:36115835; IPI with DLG1 PMID:36115835; 16 more
- TMOD3: enables, IPI with UniProtKB:Q9JJ28 PMID:37126682
- MAGEL2: enables, IPI with TRIM27 PMID:20864041; IPI with VPS35 PMID:23452853; IPI with TRIM27 PMID:26365382; IPI with USP7 PMID:26365382; 2 more
- ZNF146: enables, IPI with CIB3 PMID:32296183
- RTN1: enables, IPI with UGCG PMID:12873973; IPI with BACE1 PMID:15286784; IPI with TBC1D20 PMID:17684057; IPI with NDRG1 PMID:17786215; 4 more
- CD2AP: enables, IPI with UniProtKB:Q6P5Z4 PMID:10339567; IPI with CD2 PMID:17020880; IPI with CBL PMID:17020880; IPI with CBLB PMID:17020880; 22 more
- FREM2: enables, IPI with FREM1 PMID:29688405
- RIPOR1: enables, IPI with YWHAQ PMID:25588844; IPI with YWHAB PMID:25588844; IPI with RHOA PMID:25588844; IPI with YWHAE PMID:25588844; 7 more
- RAC1: enables, IPI with FLNA PMID:10051605; IPI with PAK1 (occurs in cytoplasm) PMID:11030651; IPI with SYNJ2 PMID:11084340; IPI with PRKCI PMID:11260256; 139 more
- POU2AF1: enables, IPI with SIAH1 PMID:11483518; IPI with ATE1 PMID:28514442; IPI with VPS37C PMID:32296183; IPI with CIMIP2B PMID:32296183; 35 more
- NCF1: enables, IPI with CORO1A PMID:11094157; IPI with CYBA PMID:11733522; IPI with ABI1 PMID:12681507; IPI with NCF1 PMID:12732142; 41 more
- FUBP3: enables, IPI with QKI PMID:16713569; IPI with QKI PMID:25416956; IPI with RBPMS2 PMID:32296183; IPI with QKI PMID:39251607
- VTI1A: enables, IPI with STX12 PMID:24095276
- ERBB4: enables, IPI with EGFR PMID:10572067; IPI with ERBB2 PMID:10572067; IPI with ERBB3 PMID:10572067; IPI with DLG4 PMID:10725395; 59 more
- ROCK2 (Rho associated coiled-coil containing protein kinase 2): enables, IPI with NPM1 PMID:17015463; IPI with CHORDC1 PMID:20230755; IPI with APP (part of positive regulation of amyloid-beta formation; part of positive regulation of amyloid precursor protein catabolic process; occurs in cerebral cortex neuron; part of positive regulation of amyloid-beta formation; part of positive regulation of amyloid precursor protein catabolic process) PMID:24305806; IPI with UniProtKB:P12023 PMID:24305806; 4 more
- WDR47: enables, IPI with MAP1S (has input MAP1S) PMID:22523538; IPI with TCL1A PMID:25416956; IPI with STMN2 PMID:29078390; IPI with FAIM PMID:33961781
- AP5S1: enables, IPI with AP5Z1 PMID:20613862; IPI with AP5B1 PMID:20613862; IPI with ZFYVE26 PMID:20613862; IPI with SPG11 PMID:20613862; 1 more
- ANKRD36BP1: enables, IPI with KRT15 PMID:16189514; IPI with TRAF2 PMID:16189514; IPI with KRT13 PMID:25416956; IPI with KRT38 PMID:25416956; 14 more
- TANC1 (tetratricopeptide repeat, ankyrin repeat and coiled-coil containing 1): enables, IPI with DLG4 PMID:30126976; IPI with DLG1 PMID:30126976; IPI with SNTB1 PMID:30126976; IPI with SCRIB PMID:30126976; 24 more
- HNRNPA1: enables, IPI with HNRNPC (occurs in nucleus) PMID:11546873; IPI with UniProtKB:P27958-PRO_0000037577 (occurs in host cell cytoplasm) PMID:17229681; IPI with SEPTIN6 PMID:17229681; IPI with KHDRBS1 (occurs in nucleus) PMID:17371836; 29 more
- ODF2: enables, IPI with KIZ PMID:16980960; IPI with ZP3 PMID:23355646; IPI with ZP4 PMID:23355646; IPI with CCDC120 (has input CCDC120; has end location centriolar subdistal appendage) PMID:28422092; 15 more
- LGMN: enables, IPI with CST3 PMID:25630877; IPI with CST6 PMID:25630877
- GINS2: enables, IPI with GINS4 PMID:16189514; IPI with CHEK2 PMID:17525332; IPI with MCMBP PMID:22540012; IPI with MCMBP PMID:24299456; 4 more
- LBHD1: enables, IPI with ARCN1 PMID:32296183
- CST2: enables, IPI with PSMA3 PMID:25416956; IPI with ADAMTSL4 PMID:25416956; IPI with NOTCH2NLA PMID:25416956; IPI with CYSRT1 PMID:32296183; 4 more
- JAGN1: enables, IPI with KASH5 PMID:25416956; IPI with CREB3L1 PMID:25416956; IPI with CLEC7A PMID:25416956; IPI with TSNARE1 PMID:32296183; 116 more
- RGS2: enables, IPI with PRKG1 PMID:14608379; IPI with PPP1R9A PMID:17464283; IPI with UniProtKB:P21279 PMID:23434405; IPI with LRRK2 PMID:24794857; 5 more
- PES1: enables, IPI with BOP1 PMID:16043514; IPI with WDR12 PMID:16043514; IPI with WDR12 (occurs in nucleus) PMID:16043514; IPI with BOP1 PMID:16738141; 17 more
- CLIC5: enables, IPI with EZR PMID:10793131; IPI with AKAP9 PMID:12163479; IPI with UniProtKB:P00523 PMID:16831863; IPI with TPRN PMID:24285636; 2 more
- HESX1: enables, IPI with KDM1A PMID:23455924; IPI with PRMT6 PMID:23455924; IPI with RBP4 PMID:28514442; IPI with HOXC8 PMID:32296183; 5 more
- CAPZA2: enables, IPI with CRACD PMID:30361697
- KIRREL2: enables, IPI with PSMA3 PMID:25416956; IPI with FHL3 PMID:25416956; IPI with FHL3 PMID:32296183; IPI with GRID2IP PMID:36115835; 18 more
- PLEKHN1 (pleckstrin homology domain containing N1): enables, IPI with C1QBP PMID:18191643; IPI with ELAVL1 PMID:18191643; IPI with LPXN PMID:25416956; IPI with TRIM27 PMID:25416956; 53 more
- VTA1: enables, IPI with CHMP5 PMID:15644320; IPI with ZBTB16 PMID:16189514; IPI with VPS4B PMID:16193069; IPI with CHMP5 PMID:16730941; 29 more
- ZNF552: enables, IPI with GOLGA6L9 PMID:32296183; IPI with CYSRT1 PMID:32296183; IPI with FRS3 PMID:32296183; IPI with CCNDBP1 PMID:32296183; 29 more
- EMP3: enables, IPI with P2RX7 PMID:12107182; IPI with EDA PMID:25416956; IPI with FLOT1 PMID:30614533; IPI with RAP2A PMID:30614533; 48 more
- TSR1: enables, IPI with RHBDD2 PMID:32296183; IPI with CIDEB PMID:32296183
- KCNN3: enables, IPI with EMD PMID:32296183; IPI with CLCN7 PMID:32296183; IPI with ERMP1 PMID:32296183; IPI with NAPB PMID:32296183
- RPL18A: enables, IPI with UniProtKB:P19712-PRO_0000038050 PMID:24965446; IPI with RPL4 (occurs in nucleus) PMID:28514442; IPI with RPL4 (occurs in nucleus) PMID:30021884; IPI with RPL4 (occurs in nucleus) PMID:33961781
- ZC3H18: enables, IPI with TERF2 PMID:21044950; IPI with NCBP2, NCBP1 PMID:23793891; IPI with ZFC3H1 PMID:27871484; IPI with UniProtKB:P0DTC4 PMID:32353859; 2 more
- AKR7A3: enables, IPI with AKR7A2 PMID:16189514; IPI with TERF2IP PMID:21044950; IPI with AKR7A2 PMID:28514442; IPI with AKR7A2 PMID:31515488; 6 more
- ERGIC1: enables, IPI with ERGIC3 PMID:15308636; IPI with ERGIC3 (occurs in Golgi apparatus) PMID:15308636; IPI with ERGIC2, ERGIC3 PMID:31142615; IPI with ERGIC3 PMID:31142615; 4 more
- HCFC2 (host cell factor C2): enables, IPI with NUDCD3 PMID:25036637; IPI with NUDCD3 PMID:28514442; IPI with SETD1A (has input SETD1A) PMID:28970238; IPI with WDR5 (has input WDR5) PMID:28970238; 2 more
- SPOCD1: enables, IPI with C19orf84 PMID:38359823
- AGER: enables, IPI with S100P PMID:16061848; IPI with TTR PMID:16716307; IPI with EGFR PMID:16954185; IPI with UniProtKB:Q01279 PMID:16954185; 20 more
- NLRX1: enables, IPI with MAVS PMID:18200010; IPI with UniProtKB:Q6PDS3 PMID:21903422; IPI with TUFM PMID:28611246
- SWAP70 (switching B cell complex subunit SWAP70): enables, IPI with RAPGEF4 PMID:24722188; IPI with ZBTB5 PMID:25416956; IPI with SARS1 PMID:32814053; IPI with SLC16A1 PMID:32814053; 1 more
- IFRD2 (interferon related developmental regulator 2): enables, IPI with OAS3 PMID:21903422; IPI with UBE2O PMID:28514442; IPI with JRK PMID:32296183; IPI with MDFI PMID:32296183; 1 more
- LINGO2: enables, IPI with LINGO1 PMID:33961781; IPI with LINGO1 PMID:40205054
- RALGAPA2: enables, IPI with DDI1 PMID:32296183
- VWA2 (von Willebrand factor A domain containing 2): enables, IPI with TRAF2 PMID:25416956; IPI with PTPN3 PMID:32296183
- DEFB4A: enables, IPI with UniProtKB:O54689 PMID:20068036; IPI with CCR6 PMID:20068036; IPI with ZMPSTE24 PMID:28514442; IPI with ZMPSTE24 PMID:33961781
- SRPX2: enables, IPI with ADAMTS4 PMID:18718938; IPI with CTSB PMID:18718938
- IFI27L1: enables, IPI with RHBDD2 PMID:32296183
- CNIH4: enables, IPI with SEC24D PMID:24405750; IPI with SEC24B PMID:24405750; IPI with ADRB2 PMID:24405750; IPI with TSNARE1 PMID:32296183; 2 more
- TMEM170B: enables, IPI with CTNNB1 PMID:29367600
- RNF6: enables, IPI with AR (occurs in nucleus) PMID:19345326
- DNAJA4: enables, IPI with DNAJA2 PMID:25036637; IPI with ENDOG PMID:25036637; IPI with BANP PMID:25416956; IPI with DNAJA2 PMID:33961781; 1 more
- TSPAN8: enables, IPI with MEP1B (occurs in plasma membrane) PMID:27180358; IPI with TIMM23 PMID:32296183; IPI with STX2 PMID:32296183; IPI with PNLIPRP1 PMID:32296183; 1 more
- NCAPH: enables, IPI with SMC2 PMID:17268547; IPI with NCAPD2 PMID:17268547; IPI with NCAPG PMID:17268547; IPI with SMC4 PMID:17268547; 12 more
- KRTAP7-1: enables, IPI with UniProtKB:A0A384ME25 PMID:32296183; IPI with VPS37C PMID:32296183; IPI with HGS PMID:32296183; IPI with TLX3 PMID:32296183; 32 more
- MAPK10: enables, IPI with GCH1 (occurs in astrocyte) PMID:19294699; IPI with JUN PMID:19527717; IPI with ARRB1 PMID:19782076; IPI with ARRB1 PMID:19879840; 5 more
- GIPC1: enables, IPI with TYRP1 PMID:11441007; IPI with TGFBR3 PMID:11546783; IPI with MYO6 PMID:16908842; IPI with AKT2, APPL1 PMID:21291857; 40 more
- PELI3: enables, IPI with IRAK1 PMID:12874243; IPI with IRAK1 PMID:19081057; IPI with PIK3R3 PMID:25814554; IPI with ERN1 PMID:32814053; 4 more
- DLGAP1: enables, IPI with NCK1 PMID:17474147; IPI with GRB2 PMID:17474147; IPI with GRB2 PMID:20936779; IPI with DLG4 PMID:21653829; 2 more
- GRK7: enables, IPI with HSP90AB1 PMID:22939624; IPI with HSP90AB1 PMID:32707033; IPI with FAAP100 PMID:33961781; IPI with YWHAE PMID:36931259
- IGFL1: enables, IPI with IGFLR1 PMID:21454693; IPI with HOXA1 PMID:32296183; IPI with POU4F2 PMID:32296183
- IWS1: enables, IPI with UniProtKB:Q62383 PMID:17234882; IPI with ALYREF PMID:17234882; IPI with UniProtKB:Q62383 PMID:19141475; IPI with SUPT6H PMID:19141475; 4 more
- ABCB9 (ATP binding cassette subfamily B member 9): enables, IPI with LAMP1, LAMP2 PMID:21194361; IPI with UniProtKB:P11438 PMID:21194361; IPI with UniProtKB:P17047 PMID:21194361; IPI with LAMP1 PMID:22641697; 4 more
- MFN2: enables, IPI with MARCHF5 PMID:16936636; IPI with STOML2 PMID:17121834; IPI with MFN1 PMID:19052620; IPI with PRKN PMID:23620051; 8 more
- SFRP4: enables, IPI with UniProtKB:P27958-PRO_0000037576 PMID:15607035; IPI with AQP6 PMID:32296183; IPI with HSD17B11 PMID:32296183; IPI with JPH3 PMID:32814053
- HM13: enables, IPI with RNF139 PMID:19720873; IPI with P4HB PMID:19942855; IPI with XBP1 PMID:25239945; IPI with RNF139 PMID:25239945; 2 more
- LILRB4: enables, IPI with PTPN6 PMID:18802077
- ARF4: enables, IPI with GBF1 PMID:17956946; IPI with RCHY1 PMID:21988832; IPI with SDCBP2 PMID:25416956; IPI with RAB11FIP3 PMID:26258637; 1 more
- PELI2: enables, IPI with IRAK1 PMID:12860405; IPI with IRAK4 PMID:12860405; IPI with IRAK1 PMID:16884718; IPI with IRAK1 PMID:19081057; 16 more
- OTUD4: enables, IPI with TCF4 PMID:25416956; IPI with STAT1 PMID:25416956; IPI with REL PMID:25416956; IPI with EXOSC8 PMID:25416956; 3 more
- COXFA4L3: enables, IPI with HTT PMID:32814053
- FLT3LG: enables, IPI with KRTAP5-9 PMID:32296183; IPI with LAMP2 PMID:32814053; IPI with SH3GLB1 PMID:32814053
- ZNF500: enables, IPI with PHF1 PMID:32296183; IPI with FARS2 PMID:32296183; IPI with HEXIM2 PMID:32296183; IPI with HTRA2 PMID:32814053; 4 more
- DUSP5 (dual specificity phosphatase 5): enables, IPI with MAPK1 PMID:15713638; IPI with MPDZ PMID:36115835; IPI with DLG4 PMID:36115835; IPI with APBA1 PMID:36115835; 16 more
- CHIC2: enables, IPI with OTX1 PMID:16189514; IPI with HOXA1 PMID:16189514; IPI with CATSPER1 PMID:16189514; IPI with PLEKHF2 PMID:16189514; 61 more
- ID3: enables, IPI with FHL2 PMID:18255255; IPI with TCF12 PMID:20211142; IPI with UniProtKB:O08785 PMID:20861012; IPI with UniProtKB:Q9WTL8 PMID:20861012; 27 more
- HYCC2: enables, IPI with TRIM27 PMID:25416956; IPI with GOLGA2 PMID:25416956; IPI with MEOX1 PMID:32296183; IPI with TTC7B PMID:32296183
- SYT7: enables, IPI with SIAH1 PMID:25416956
- HOXD10: enables, IPI with SERPINB4 PMID:28514442; IPI with GEMIN2 PMID:32296183; IPI with PIAS1 PMID:32814053; IPI with MPND PMID:32814053; 5 more
- GOLGA8DP: enables, IPI with KRT13 PMID:25416956; IPI with GOSR2 PMID:25416956; IPI with STX11 PMID:25416956; IPI with TCF4 PMID:25416956; 19 more
- FPR3 (formyl peptide receptor 3): enables, IPI with UniProtKB:Q8IVG9 PMID:15465011; IPI with RAMP1 (occurs in plasma membrane) PMID:39083597; IPI with RAMP2 (occurs in plasma membrane) PMID:39083597; IPI with RAMP3 (occurs in plasma membrane) PMID:39083597
- CR2 (complement C3d receptor 2): enables, IPI with C3 PMID:11387479; IPI with FCER2 PMID:16172256; IPI with C3 PMID:21527715; IPI with HNRNPU PMID:7753047
- TOPBP1: enables, IPI with PML PMID:12773567; IPI with UniProtKB:P03120 PMID:17006541; IPI with AKT1 PMID:17006541; IPI with E2F1 PMID:17006541; 10 more
- BMS1: enables, IPI with RCL1 PMID:33961781; IPI with RCL1 PMID:35271311; IPI with RCL1 PMID:40205054
- SCAMP1: enables, IPI with SLC9A7 PMID:15840657; IPI with TASOR2 PMID:25416956; IPI with ZMIZ2 PMID:25416956; IPI with DNAJC13 PMID:28514442; 19 more
- PALS2: enables, IPI with LIN7A PMID:11311936; IPI with LIN7A PMID:24366813; IPI with LIN7C PMID:28514442; IPI with LIN7A PMID:32296183; 11 more
- POLR1C (RNA polymerase I and III subunit C): enables, IPI with POLR1D PMID:16189514; IPI with NME1 PMID:16189514; IPI with POLR1D PMID:21988832; IPI with NME1 PMID:21988832; 126 more
- SDCCAG8 (SHH signaling and ciliogenesis regulator SDCCAG8): enables, IPI with OFD1 PMID:20835237; IPI with UniProtKB:P04591-PRO_0000038593 PMID:22190034; IPI with FAM161A PMID:22940612; IPI with ERC1 PMID:27224062; 10 more
- PRDM10: enables, IPI with REL PMID:25416956
- WFDC9: enables, IPI with MEOX2 PMID:25416956
- DDX27: enables, IPI with PES1 PMID:25825154; IPI with BOP1 PMID:25825154
- IFIT2 (interferon induced protein with tetratricopeptide repeats 2): enables, IPI with STING1 PMID:19416887; IPI with IFIT3 PMID:21190939; IPI with IFIT1 PMID:21190939; IPI with IFIT3 PMID:21642987; 6 more
- EDDM3A: enables, IPI with BTNL9 PMID:32296183
- NSD3: enables, IPI with CBX5 PMID:21516116; IPI with BRD4 PMID:21555454; IPI with SLU7 PMID:23455924; IPI with HOXC4 PMID:23455924; 16 more
- ITSN1: enables, IPI with EPS15 PMID:10064583; IPI with CDC42 PMID:12006984; IPI with DISC1 PMID:12812986; IPI with LMO4 PMID:15231748; 25 more
- ZNF473 (zinc finger protein 473): enables, IPI with TRIM41 PMID:16189514; IPI with LSM11 PMID:16714279; IPI with RNPS1 PMID:25416956; IPI with ZSCAN12 PMID:25416956; 21 more
- IRS2: enables, IPI with YWHAZ PMID:15161933; IPI with SFN PMID:15778465; IPI with SIRT1 PMID:17901049; IPI with PIK3R1 PMID:21241768; 10 more
- CARD11: enables, IPI with BCL10 (part of positive regulation of T cell receptor signaling pathway) PMID:12154360; IPI with BCL10 PMID:16809782; IPI with DPP4 PMID:17287217; IPI with BCL10 PMID:17948050; 15 more
- VCF1 (VCP nuclear cofactor family member 1): enables, IPI with VCP PMID:25416956; IPI with VCP PMID:32296183; IPI with UBXN2B PMID:32296183; IPI with PRKACA PMID:32814053; 5 more
- SIGLEC6: enables, IPI with TLR4 PMID:25187624; IPI with TCF4 PMID:25416956; IPI with FHL2 PMID:25416956; IPI with PAX6 PMID:32296183; 2 more
- KCTD9: enables, IPI with CUL3 PMID:21145461; IPI with SDCBP PMID:25416956; IPI with STX11 PMID:25416956; IPI with TRIM27 PMID:25416956; 110 more
- LCE1F: enables, IPI with CYSRT1 PMID:32296183; IPI with LCE2B PMID:32296183; IPI with SPRY1 PMID:32296183; IPI with SPRY3 PMID:32296183; 67 more
- DLGAP3: enables, IPI with NCK1 PMID:17474147; IPI with MAGEA6 PMID:32296183; IPI with GOLGA2 PMID:32296183; IPI with DLG2 PMID:32296183; 4 more
- CPSF1: enables, IPI with TUT1 PMID:21102410; IPI with NPM1 PMID:21822216; IPI with REL PMID:25416956; IPI with INCA1 PMID:32296183; 2 more
- PI16: enables, IPI with STRIT1 PMID:32296183; IPI with ATP6V0C PMID:32296183; IPI with TMBIM6 PMID:32296183; IPI with PLP1 PMID:32296183; 3 more
- ZKSCAN8: enables, IPI with ZNF444 PMID:28514442; IPI with MAGOH PMID:32296183; IPI with TCEA2 PMID:32296183; IPI with ZNF444 PMID:32296183; 21 more
- MAST2: enables, IPI with CDHR2 PMID:12117771; IPI with CDHR2 (occurs in extrinsic component of membrane) PMID:12117771; IPI with SLC9A3 PMID:16159897; IPI with UniProtKB:Q28362 PMID:16159897; 42 more
- GPC6: enables, IPI with GPC4 PMID:28514442; IPI with GPC3, GPC2, CDK5RAP2 PMID:29162697; IPI with GPC4 PMID:33961781; IPI with GPC4 PMID:40205054
- RFX7: enables, IPI with RFXANK PMID:25752541; IPI with ANKRA2 PMID:25752541; IPI with RFXANK PMID:31864703; IPI with ANKRA2 PMID:31864703; 2 more
- PMF1 (polyamine modulated factor 1): enables, IPI with MIS12 PMID:15371340; IPI with MIS12 PMID:15502821; IPI with DSN1 PMID:15502821; IPI with MIS12 PMID:20360068; 28 more
- KIF20A: enables, IPI with PRC1 PMID:16431929; IPI with ATOSB PMID:25416956; IPI with ATOSB PMID:31515488
- GDF6: enables, IPI with TNFAIP6 PMID:18586671
- RASL12: enables, IPI with FHL2 PMID:28514442; IPI with FHL3 PMID:32296183; IPI with FHL2 PMID:32296183; IPI with FHL2 PMID:33961781
- LTO1 (LTO1 maturation factor of ABCE1): enables, IPI with PYCR1, PYCR2 PMID:24930674; IPI with GSC2 PMID:32296183; IPI with YAE1 PMID:32296183
- DCX (doublecortin): enables, IPI with TINF2 PMID:21044950; IPI with GOLGA2 PMID:21516116; IPI with IKZF1 PMID:21516116; IPI with USP9X PMID:24607389; 31 more
- ADAM33 (ADAM metallopeptidase domain 33): enables, IPI with SLC30A2 PMID:25416956; IPI with CLEC7A PMID:25416956
- STEAP3: enables, IPI with RHBDD1 PMID:22624035
- SPHKAP: enables, IPI with SPHK1 (occurs in cytoplasm) PMID:12080051
- ZCCHC14: enables, IPI with CYSRT1 PMID:32296183; IPI with MYOG PMID:32296183; IPI with PRR20D PMID:32296183; IPI with FHL3 PMID:32296183; 4 more
- PEX14: enables, IPI with PEX5 PMID:10562279; IPI with PEX19 PMID:10704444; IPI with HDAC1 PMID:11863372; IPI with NFE2 PMID:11863372; 20 more
- RNF208: enables, IPI with DAZAP2 PMID:16189514; IPI with RPIA PMID:25416956; IPI with DAZAP2 PMID:25416956; IPI with UBQLN1 PMID:25416956; 24 more
- RPL36A: enables, IPI with UniProtKB:P19712-PRO_0000038050 PMID:24965446; IPI with AIDA PMID:32296183
- MBTPS1: enables, IPI with FAM20C PMID:34349020; IPI with ETFA, ETFB PMID:35362222
- SLC22A12: enables, IPI with GRID2IP PMID:36115835; IPI with MPDZ PMID:36115835; IPI with DLG4 PMID:36115835; IPI with APBA1 PMID:36115835; 16 more
- GLIPR1: enables, IPI with ALOXE3 PMID:28514442; IPI with HTT PMID:32814053; IPI with ALOXE3 PMID:33961781
- ZNF490 (zinc finger protein 490): enables, IPI with MTUS2 PMID:21516116; IPI with MDFI PMID:21516116; IPI with CCNDBP1 PMID:25416956; IPI with KRTAP10-7 PMID:25416956; 33 more
- MGST1: enables, IPI with NELFB PMID:20195357; IPI with TNFRSF10C PMID:32296183; IPI with FZD7 PMID:32296183; IPI with EGF PMID:32296183; 3 more
- PNMA3: enables, IPI with TIGD3 PMID:32296183; IPI with APTX PMID:32296183; IPI with UniProtKB:Q8IVT4 PMID:32296183; IPI with CNNM3 PMID:32296183; 8 more
- SLC35E3: enables, IPI with GPR25 PMID:32296183; IPI with GET1 PMID:32296183; IPI with FFAR2 PMID:32296183; IPI with ATP6V0C PMID:32296183; 20 more
- PGAP3: enables, IPI with GTF3C3 PMID:32814053; IPI with FASTKD4 PMID:33961781
- SENP8: enables, IPI with CHN2 PMID:32296183
- CNMD: enables, IPI with C3orf52 PMID:32296183; IPI with UniProtKB:Q95HB9 PMID:32296183
- STAT3: enables, IPI with BMX PMID:10688651; IPI with RET PMID:11536047; IPI with KHDRBS1 PMID:11585385; IPI with ERBB2 (occurs in nucleus) PMID:11940572; 104 more
- ZBTB9: enables, IPI with ZNF408 PMID:20211142; IPI with EIF4E2 PMID:25416956; IPI with DTNB PMID:25416956; IPI with KRTAP12-2 PMID:25416956; 45 more
- CIMAP1C: enables, IPI with CYSRT1 PMID:32296183; IPI with BAG4 PMID:32296183
- CENPA: enables, IPI with UniProtKB:P62805 PMID:19410544; IPI with HJURP PMID:19410544; IPI with HJURP (occurs in nucleus; occurs in cytoplasm; occurs in chromosome, centromeric region) PMID:19410544; IPI with NPM1 PMID:19410545; 15 more
- PCK2: enables, IPI with SMAD3 PMID:21988832
- CYP1B1: enables, IPI with TEK PMID:28620713
- LNX2: enables, IPI with MAPK9 PMID:21516116; IPI with TRAF2 PMID:21516116; IPI with MAP2K5 PMID:21516116; IPI with PEG10 PMID:21516116; 435 more
